# NLR family (NLR)

Organism: Homo sapiens
Source: HGNC gene groups

References: PMID:18341998.

Members (25):
NLRP6, NLRP9, NLRC5, NLRP7, NLRP13, NAIP, NLRC3, NLRP12, NLRP3, NLRP2B, NLRP10, NLRC4, NLRP14, CIITA, NOD1, NLRP11, NLRP2, NLRX1, NLRP4, NLRP8, NLRP5, NOD2, NLRP9P1, NLRP1, NLRP3P1

Identifier: HGNC group 666
